Organism: Drosophila melanogaster
Source: Gene Ontology annotations
Aspect: biological process
Evidence codes: IBA biological aspect of ancestor; IDA direct assay; IMP mutant phenotype; ISS sequence or structural similarity

Genes annotated directly (8):
- CG2065 (uncharacterized protein): involved in, IDA PMID:19520149
- CG3842 (uncharacterized protein): involved in, IDA PMID:19520149
- ninaB (neither inactivation nor afterpotential B): involved in, IDA PMID:19020100; IBA
- Rdh1 (Retinol dehydrogenase 1): involved in, IDA PMID:19520149
- Pdh (Photoreceptor dehydrogenase): involved in, IMP PMID:20045325
- CG2070 (uncharacterized protein): involved in, IDA PMID:19520149
- CG30491 (uncharacterized protein): involved in, IDA PMID:19520149
- CG30495 (uncharacterized protein): involved in, ISS PMID:19520149

GO term: retinal metabolic process
The chemical reactions and pathways involving retinal, a compound that plays an important role in the visual process in most vertebrates. In the retina, retinal combines with opsins to form visual pigments. Retinal is one of the forms of vitamin A.
Identifier: GO:0042574
Synonyms: retinal metabolism; retinaldehyde metabolic process; retinaldehyde metabolism
Parent terms: is a retinoid metabolic process; is a aldehyde metabolic process; is a olefinic compound metabolic process
